Organism: Caenorhabditis elegans
Source: Gene Ontology annotations
Aspect: molecular function
Evidence codes: EXP inferred from experiment; IEA electronic annotation; IMP mutant phenotype

Genes annotated directly (1):
- fut-1 (Alpha-(1,3)-fucosyltransferase fut-1): enables, EXP PMID:15364955; IMP PMID:17369288; EXP PMID:21515584; EXP PMID:9675224; 1 more

GO term: glycoprotein 3-alpha-L-fucosyltransferase activity
Catalysis of the reaction: N(4)-{N-acetyl-beta-D-glucosaminyl-(1->2)-alpha-D-mannosyl-(1->3)-[N-acetyl-beta-D-glucosaminyl-(1->2)-alpha-D-mannosyl-(1->6)]-beta-D-mannosyl-(1->4)-N-acetyl-beta-D-glucosaminyl-(1->4)-N-acetyl-beta-D-glucosaminyl}-L-asparagine + GDP-L-fucose = N(4)-{N-acetyl-beta-D-glucosaminyl-(1->2)-alpha-D-mannosyl-(1->3)-[N-acetyl-beta-D-glucosaminyl-(1->2)-alpha-D-mannosyl-(1->6)]-beta-D-mannosyl-(1->4)-N-acetyl-beta-D-glucosaminyl-(1->4)-[alpha-L-fucosyl-(1->3)]-N-acetyl-beta-D-glucosaminyl}-L-asparagine + GDP + H+.
Identifier: GO:0018392
Synonyms: GDP-L-fucose:asparagine-linked N-acetylglucosamine alpha(1,3)-fucosyltransferase activity
Parent terms: is a alpha-(1->3)-fucosyltransferase activity; is a catalytic activity, acting on a glycoprotein
